Organism: Candida parapsilosis CDC317
Source: Gene Ontology annotations
Aspect: biological process
Evidence codes: IEA electronic annotation

Genes annotated directly (1):
- RAD18 (E3 ubiquitin-protein ligase): acts upstream of or within, IEA

Further genes annotated to more specific terms (7):
- CPAR2_700330 (ATP-dependent 3'-5' DNA helicase)
- RAD2 (ssDNA endodeoxyribonuclease)
- RAD14 (Rad14p)
- CPAR2_106370
- RAD51 (recombinase)
- RAD1 (ssDNA endodeoxyribonuclease)
- MPH1 (3'-5' DNA helicase)

GO term: interstrand cross-link repair
Removal of a DNA interstrand crosslink (a covalent attachment of DNA bases on opposite strands of the DNA) and restoration of the DNA. DNA interstrand crosslinks occur when both strands of duplex DNA are covalently tethered together (e.g. by an exogenous or endogenous agent), thus preventing the strand unwinding necessary for essential DNA functions such as transcription and replication.
Identifier: GO:0036297
Synonyms: ICL repair
Parent terms: is a DNA repair
Child terms with annotated genes: recombinational interstrand cross-link repair (2); nucleotide-excision repair involved in interstrand cross-link repair (5)
